pathogen avoidance variant WBPhenotype:0002378
Caenorhabditis elegans, WormEnrichr library Phenotypes WormBase 2018

Set type: genes associated with a phenotype

Genes (9):
daf-7, fshr-1, egl-30, bpnt-1, unc-73, C54G4.4, hecw-1, C50H2.9, daf-2
